Compounds and their targets, Probes & Drugs
Organism: Homo sapiens
Each line gives the genes, then the name.

OPRM1 (biochemical pActivity 7.2); OPRD1 (biochemical pActivity 6.17) -> H-Dmt-D-Arg(NO2)-Phe-Lys(Z)-OH
OPRM1 (biochemical pActivity 7.21); OPRL1 (biochemical pActivity 6.08); OPRD1 (biochemical pActivity 5.8) -> DM3B6S
OPRM1 (biochemical pActivity 7.21; cellular pActivity 8.4); OPRD1 (biochemical pActivity 8.32; cellular pActivity 8.85); TACR1 (cellular pActivity 8.44) -> PD188716
OPRM1 (biochemical pActivity 7.24); OPRD1 (biochemical pActivity 8.28); OPRK1 (biochemical pActivity 5.4) -> PD185755
OPRM1 (biochemical pActivity 7.25) -> Tyr-Pro-Trp-Gly-Bn
OPRM1 (biochemical pActivity 7.26); OPRD1 (biochemical pActivity 8.82) -> H-Dmt-Tic-(2R,3S)-beta-MeCha-Phe-OH
OPRM1 (biochemical pActivity 7.28; cellular pActivity 7.54); OPRD1 (biochemical pActivity 7.07; cellular pActivity 7.51); TACR1 (cellular pActivity 7.0) -> H-Tyr-D-Ala-Gly-Phe-Pro-Leu-Trp-O-Bzl
OPRM1 (biochemical pActivity 7.3) -> Azaprocin (hydrochloride)
OPRM1 (biochemical pActivity 7.31); OPRD1 (biochemical pActivity 5.46) -> Tyr-Pro-3,5Dmp-Phe-NH2
OPRM1 (biochemical pActivity 7.32); OPRD1 (biochemical pActivity 9.92) -> H-Dmt-Tic-NH-(CH2)6-NH-Dmt-H
OPRM1 (biochemical pActivity 7.32; cellular pActivity 7.23); OPRD1 (biochemical pActivity 8.05; cellular pActivity 8.33); CCKBR (cellular pActivity 8.07) -> Tyr-D-Nle-Gly-Trp-NMeNle-Asp-Phe-NH2
OPRM1 (biochemical pActivity 7.34) -> CTAP(TFA)
OPRM1 (biochemical pActivity 7.35); OPRK1 (biochemical pActivity 7.5); OPRD1 (biochemical pActivity 6.89) -> [Dcp1]Dyn A(1-11)-NH2
OPRM1 (biochemical pActivity 7.38); OPRD1 (biochemical pActivity 8.7); OPRK1 (biochemical pActivity 5.89) -> H-Cdp-Gly-Gly-Phe-Leu-OH
OPRM1 (biochemical pActivity 7.42); OPRD1 (biochemical pActivity 5.76) -> Tyr-Pro-Dmt-Phe-NH2
OPRM1 (biochemical pActivity 7.46); OPRD1 (biochemical pActivity 6.73) -> Tyr-Pro-Phe-Phe-NHNH2
OPRM1 (biochemical pActivity 7.49); OPRD1 (biochemical pActivity 9.38) -> H-Dmt-Tic-NH-CH2-ImidPh
OPRM1 (biochemical pActivity 7.52) -> OXYCODONE
OPRM1 (biochemical pActivity 7.54) -> Tyr-W-Mif 1
OPRM1 (biochemical pActivity 7.55) -> Tyr-Pro-Hfe-Phe-NH2
OPRM1 (biochemical pActivity 7.55; cellular pActivity 7.21); CCKBR (cellular pActivity 5.88); OPRD1 (biochemical pActivity 7.44; cellular pActivity 7.27) -> PD185778
OPRM1 (biochemical pActivity 7.57) -> Tyr-Pro-Phe-Phg-NH2
OPRM1 (biochemical pActivity 7.59); OPRD1 (biochemical pActivity 11.0); OPRK1 (biochemical pActivity 7.77) -> BW373U86
OPRM1 (biochemical pActivity 7.62) -> KNT-5
OPRM1 (biochemical pActivity 7.62); OPRD1 (biochemical pActivity 10.21) -> PD179192
OPRM1 (biochemical pActivity 7.63); OPRD1 (biochemical pActivity 9.72; cellular pActivity 10.22); OPRK1 (biochemical pActivity 8.36) -> SN-23
OPRM1 (biochemical pActivity 7.66); OPRK1 (biochemical pActivity 7.7); OPRD1 (biochemical pActivity 6.57) -> MCL-445
OPRM1 (biochemical pActivity 7.67); OPRD1 (biochemical pActivity 10.38) -> PD181132
OPRM1 (biochemical pActivity 7.68) -> Methoxynaltrexone,3
OPRM1 (biochemical pActivity 7.68); OPRD1 (biochemical pActivity 6.0); OPRK1 (biochemical pActivity 8.41) -> nalbuphine
OPRM1 (biochemical pActivity 7.68); OPRK1 (biochemical pActivity 6.96); OPRD1 (biochemical pActivity 6.25) -> PD180824
OPRM1 (biochemical pActivity 7.68; cellular pActivity 6.82); OPRD1 (biochemical pActivity 5.03); OPRK1 (biochemical pActivity 8.07; cellular pActivity 8.28) -> SPIRADOLINE
OPRM1 (biochemical pActivity 7.7) -> DEZOCINE
OPRM1 (biochemical pActivity 7.71; cellular pActivity 6.42) -> Tyr-Pro-Phe-D-2-Nal-NH2
OPRM1 (biochemical pActivity 7.71; cellular pActivity 7.58); OPRD1 (biochemical pActivity 8.6) -> [LEU5]ENKEPHALIN
OPRM1 (biochemical pActivity 7.72); OPRD1 (biochemical pActivity 6.29) -> PD092482
OPRM1 (biochemical pActivity 7.76; cellular pActivity 9.1); OPRD1 (biochemical pActivity 9.18; cellular pActivity 9.02) -> Tyr-D-Ala-Gly-Phe-Met-NH2
OPRM1 (biochemical pActivity 7.8) -> PD089710
OPRM1 (biochemical pActivity 7.81); OPRD1 (biochemical pActivity 9.48) -> H-Dmt-Tic-NH-CH2-Boa
OPRM1 (biochemical pActivity 7.82); OPRK1 (biochemical pActivity 6.34); OPRD1 (biochemical pActivity 7.62) -> PD092496
